Organism: Homo sapiens
Source: Human Phenotype Ontology gene annotations

Genes with this phenotype in their diseases (1):
- CYP4V2 (cytochrome P450 family 4 subfamily V member 2): Bietti crystalline corneoretinal dystrophy (OMIM:210370)

Phenotype: Marginal corneal dystrophy
Identifier: HP:0007880
Parent terms: is a Corneal dystrophy
